Organism: Homo sapiens
Source: miEAA, miRPathDB GO Cellular component mature

microRNAs (21):
- hsa-miR-518c-3p
- hsa-miR-26a-5p
- hsa-miR-21-5p
- hsa-miR-4666a-5p
- hsa-miR-20b-5p
- hsa-miR-222-3p
- hsa-miR-2054
- hsa-miR-19b-3p
- hsa-miR-20a-5p
- hsa-miR-6505-5p
- hsa-miR-27a-3p
- hsa-miR-19a-3p
- hsa-miR-429
- hsa-miR-93-5p
- hsa-miR-23b-3p
- hsa-miR-106b-5p
- hsa-miR-519d-3p
- hsa-miR-638
- hsa-miR-200c-3p
- hsa-miR-17-5p
- hsa-miR-200b-3p

microRNA set: PML body
